Set: BICR56
Species: Homo sapiens
Database: Harmonizome dataset CCLE Cell Line Gene CNV Profiles
Description: cell line derived from upper_aerodigestive_tract (Cancer Cell Line Encyclopedia)
Set type: cell line
Association: gene-cell line associations by copy number variation of gene across cell lines
Measurement: copy number variation by microarray

High copy number (2):
FOXD4, ZNG1A

Low copy number (404):
DPYSL5, RBMS3, CLIP4, SNORD92, SNORD53, WDR43, SNORA70B, AHSA2P, LOC339803, DEMA1, SANBR, PEX13, VMA21, SPDYA, PPP1CB, TRMT61B, TOGARAM2, CSGALNACT1, RNMT, PCARE, FANCL, XPO1, CFAP36, PPP4R3B, MIR217,
MIR216A, MIR216B, PNPT1, PTCH1, CIMIP2C, CIB4, HADHB, SELENOI, REL-DT, PAPOLG, REL, PUS10, BCL11A, MIR4432, SPINK9, FOSL2, LOC100505716, ATRAID, PLB1, ABHD1, EIF2B4, PREB, TRIM54, TCF23, KRTCAP3,
DNAJC5G, SLC5A6, FNDC4, CGREF1, MPV17, GTF3C2, FTH1P3, OST4, NRBP1, ZNF513, PRR30, GCKR, SLC30A3, GTF3C2-AS1, IFT172, UCN, PPM1G, SNX17, KHK, EMILIN1, SPATA31H1, CCDC121, GPN1, SUPT7L, SLC4A1AP,
BABAM2-AS1, MIR3910-1, MIR3910-2, USP34, MIR3682, RDH14, YPEL5, GAREM2, HADHA, GEN1, MSGN1, RAD51AP2, KCNK3, CENPA, ADGRF3, PFN4, FKBP1B, SF3B6, TP53I3, WDCP, MFSD2B, ITSN2, TMEM214, MRPL33, MAPRE3,
AGBL5, RBKS, MIR4263, NRXN1, VRK2, RPS27A, CLHC1, PRORSD1P, RPL23AP32, EFEMP1, GPR75, NT5C1B-RDH14, NT5C1B, DRC1, CCDC88A, TAF8, CENPO, PTRHD1, SMC6, SLC35F6, FAM228A, UBXN2A, MIR4765, MIR558, LCLAT1,
MTIF2, ERLEC1, RHOB, LINC00954, TTC32, MATN3, ICA1, OSR1, MIR4757, TSLIG3A, EHD3, KIF3C, RAB10, VSNL1, CYRIA, MYCN, MYCNOS, OTOF, APOB, FAM228B, GDF7, ZNF512, LOC100271832, SVEP1, ASB3,
CHAC2, PSME4, LAPTM4A, YIPF4, NLRC4, DPY30, SPAST, SLC30A6, SRD5A2, LOC375196, MYADML, ADCY3, DTNB, MIR1301, CEBPZOS, CEBPZ, SULT6B1, FEZ2, EIF2AK2, LDAH, LOC100288911, GLIS3, LOC645949, ATAD2B, LBH,
GPR75-ASB3, CCDC85A, PUM2, DNAJC27, POMC, ASXL2, CYP1B1, HNRNPLL, CCND3, KCNS3, NCOA1, DDX1, PRKD3, GPATCH11, QPCT, SOS1, GEMIN6, DHX57, MORN2, ARHGEF33, SRSF7, XKR3, BIRC6, WDR35, THUMPD2,
CDKL4, TMEM178A, LHCGR, STON1, FOXN2, PPP1R21, NDUFAF7, GPR139, VIT, CDC42EP3, COX7A2L, ZFP36L2, LINC01126, OXER1, MTA3, HAAO, DYNC2LI1, LOC728819, RTN4, MCFD2, LINC01118, RHOQ, PIGF, ATP6V1E2, CRIPT,
TMEM247, CALM2, XDH, LINC01119, EFR3B, DNMT3A, CAPN14, FBXO11, LRATD1, STRN, HEATR5B, LINC02898, LOC388942, PKDCC, TTC27, KCNG3, LINC01122, ABCG5, PPM1B, SLC3A1, SIX2, LINC01121, SIX3, MSH6, STPG4,
EPCAM, MIR559, TSHZ2, LRPPRC, ATL2, PREPL, MIR548F3, SOCS5, SPTBN1, DPYD-AS1, ABCG8, DNAJC27-AS1, LOC728730, GALM, PLEKHH2, MAP4K3, MIR548AD, KCNK12, TTC7A, LINC00486, EML6, SRBD1, FGGY, GALNT14, TIMM22,
KLHL29, RMDN2, BABAM2, EML4, FSHR, CAPN13, MSH2, EPAS1, SDC1, KCNQ5, NBAS, CAD, CRIM1, GBP3, DAZL, OXNAD1, DPH3, TIMP4, STON1-GTF2A1L, GTF2A1L, CPLX1, CYP1B1-AS1, MIR3714, PLCL2, CIMIP6,
MIR563, TAMM41, TSPYL6, FGD5-AS1, MKRN2OS, MRPS25, TSEN2, MIR885, MIR4270, MKRN2, METTL6, SH3BP5-AS1, COL6A4P1, CAPN7, NR2C2, EOMES, BRK1, FANCD2OS, CIDECP1, EMC3, LOC401052, FANCD2, TADA3, ARPC4, CAMK1,
PRRT3, PRRT3-AS1, BRPF1, OGG1, CRELD1, JAGN1, CIDEC, CPNE9, IL17RE, LINC00692, OXSM, ANKRD28, VHL, GHRLOS, GHRL, LINC00852, NGLY1, SGO1-AS1, SGO1, PP2D1, VENTXP7, COLQ, HACL1, SATB1, CAMKMT,
CAV3, EAF1, AZI2, LRRC3B, CMC1, RBSN, FGD5, NR1D2, LINC00691, RPUSD3, IL17RC, MTMR14, MIR4442, TOP2B, LHFPL4, SEC13, LINC00606, RAB5A, LOC283194, MIR4791, BTD, SLC6A1-AS1, HRH1, GRIP2, CCDC174,
SH3BP5, TTLL3, ARPC4-TTLL3, SNORA7A, RPL32, RFTN1, THRB-AS1, TMEM40, MIR4792, TATDN2, EFHB, LOC339862, RAD18, XPC, LSM3, SSUH2, FAM194C, RASGRP3, SUSD5, HDAC11, CHCHD4, NEK10, THUMPD3-AS1, SETD5, KAT2B,
NKIRAS1, RPL15, THADA, LINC00312
